lung lobe morphogenesis (GO:0060463)
Mus musculus, miEAA, GO Annotations indirect mature

microRNAs (33):
- mmu-miR-17-5p
- mmu-miR-669o-3p
- mmu-miR-210-3p
- mmu-miR-362-3p
- mmu-miR-196a-5p
- mmu-miR-669a-3-3p
- mmu-miR-329-3p
- mmu-miR-324-3p
- mmu-miR-133a-3p
- mmu-miR-18a-5p
- mmu-miR-9-5p
- mmu-miR-669a-3p
- mmu-miR-344e-3p
- mmu-miR-340-5p
- mmu-miR-758-3p
- mmu-miR-362-5p
- mmu-miR-344d-3p
- mmu-miR-15a-5p
- mmu-miR-494-3p
- mmu-miR-3065-5p
- mmu-miR-126a-5p
- mmu-miR-338-3p
- mmu-miR-3090-5p
- mmu-miR-1a-3p
- mmu-miR-29b-3p
- mmu-miR-223-3p
- mmu-miR-425-5p
- mmu-miR-196b-5p
- mmu-miR-29a-3p
- mmu-miR-466i-3p
- mmu-miR-346-3p
- mmu-miR-1912-3p
- mmu-miR-410-3p
